ANKRD13A
Homo sapiens, miEAA, NPInter mature

microRNAs (19):
hsa-miR-548f-3p, hsa-miR-548g-3p, hsa-miR-548e-3p, hsa-miR-380-3p, hsa-miR-563, hsa-miR-548a-3p, hsa-miR-486-3p, hsa-miR-146a-3p, hsa-miR-592, hsa-miR-3170, hsa-miR-3179, hsa-miR-3154, hsa-miR-1178-3p, hsa-miR-744-3p, hsa-miR-1825, hsa-miR-892a, hsa-miR-571, hsa-miR-146b-3p, hsa-miR-1294
